# Histone mRNA Catabolic Process (GO:0071044)

Organism: Homo sapiens
Source: Enrichr library GO Biological Process 2026
Set type: genes annotated to a Gene Ontology biological process
Resource: http://www.geneontology.org/

Genes (26):
- ATM (ATM serine/threonine kinase)
- CPSF2 (cleavage and polyadenylation specific factor 2)
- CPSF3 (cleavage and polyadenylation specific factor 3)
- CSTF2 (cleavage stimulation factor subunit 2)
- DCP2 (decapping mRNA 2)
- ERI1 (exoribonuclease 1)
- EXOSC10 (exosome component 10)
- EXOSC4 (exosome component 4)
- LSM1 (LSM1 homolog, mRNA degradation associated)
- LSM10 (LSM10, U7 small nuclear RNA associated)
- LSM11 (LSM11, U7 small nuclear RNA associated)
- MTPAP (mitochondrial poly(A) polymerase)
- SNRPB (small nuclear ribonucleoprotein polypeptides B and B1)
- SNRPD3 (small nuclear ribonucleoprotein D3 polypeptide)
- SNRPE (small nuclear ribonucleoprotein polypeptide E)
- SNRPF (small nuclear ribonucleoprotein polypeptide F)
- SNRPG (small nuclear ribonucleoprotein polypeptide G)
- SSB (small RNA binding exonuclease protection factor La)
- SYMPK (symplekin scaffold protein)
- TENT2 (terminal nucleotidyltransferase 2)
- TENT4B (terminal nucleotidyltransferase 4B)
- TUT1 (terminal uridylyl transferase 1, U6 snRNA-specific)
- TUT4 (terminal uridylyl transferase 4)
- TUT7 (terminal uridylyl transferase 7)
- UPF1 (UPF1 RNA helicase and ATPase)
- XRN1 (5'-3' exoribonuclease 1)
